Gene list: hoxa7
Organism: Homo sapiens
Source: Harmonizome dataset GeneRIF Biological Term Annotations
Set type: biological term
Association: gene-biological term associations from literature-supported statements describing functions of genes
Measurement: association by literature curation
homeobox A7. In vertebrates, the genes encoding the class of transcription factors called homeobox genes are found in clusters named A, B, C, and D on four separate chromosomes. Expression of these proteins is spatially and temporally regulated during embryonic development. This gene is part of the A cluster on chromosome 7 and encodes a DNA-binding transcription factor which may regulate gene expression, morphogenesis, and differentiation. For example, the encoded protein represses the transcription of differentiation-specific genes during keratinocyte proliferation, but this repression is then overcome by differentiation signals. This gene is highly similar to the antennapedia (Antp) gene of Drosophila. [provided by RefSeq, Jul 2008] (NCBI Entrez Gene Database, 3204)

Genes (22):
EGFR, ENPP1, ESR1, HOXA10, HOXA11, HOXA3, HOXA7, HOXA9, HOXB13, HOXB3, HOXB7, MEIS1, MIR181A1, MIR181B1, NSD1, NUP98, PARP1, PBX2, PBX3, PITX1, PRRX1, TFAP2A
